Term: renal glomerular capsule
Species: Homo sapiens
Database: TISSUES (Jensen lab), knowledge channel; confidence from 1 to 5
Description: The double-walled globular dilatation that forms the beginning of a uriniferous tubule of the kidney and surrounds the glomerulus; it consists of an inner, or visceral, layer (capsular epithelium) and an outer, or parietal, layer (glomerular epithelium).
Identifier: BTO:0002297
Parent terms: part of renal corpuscle
Child terms with annotated genes: glomerular epithelium (1); capsular epithelium (1)
Aspect: BrendaTissueOBO

Genes annotated directly (1):
- GFER (growth factor, augmenter of liver regeneration): confidence 4, UniProtKB-RC
